Organism: Mus musculus
Source: miEAA, miRWalk GO mature

microRNAs (4):
- mmu-let-7b-5p
- mmu-miR-181a-5p
- mmu-miR-19b-3p
- mmu-miR-301b-3p

microRNA set: GO0046903 secretion
